Organism: Rattus norvegicus
Source: miEAA, GO Annotations indirect mature

microRNAs (8):
rno-miR-101a-3p rno-miR-181a-5p rno-miR-30c-5p rno-miR-133a-3p rno-miR-30a-5p rno-miR-350 rno-miR-34a-5p rno-miR-30b-5p

microRNA set: response to UV (GO:0009411)
